# GOBP_MITOCHONDRIAL_PROTEIN_PROCESSING

Organism: Homo sapiens
Source: MSigDB 2026.2.Hs, GO biological process

mitochondrial protein processing

Members (9):
AFG3L2, PARL, OMA1, PMPCA, YME1L1, SPG7, STOML2, PMPCB, ATP23

Exact source: GO:0034982
